Set: negative regulation of protein serine/threonine kinase activity
Species: Homo sapiens
Database: Harmonizome dataset GO Biological Process Annotations
Description: Any process that decreases the rate, frequency, or extent of protein serine/threonine kinase activity. (Gene Ontology, GO_0071901)
Link: http://amigo.geneontology.org/amigo/term/GO:0071901
Set type: biological process
Association: gene-biological process associations from curated gene annotations
Measurement: association by literature curation

Genes (121):
ABL1, ADIPOQ, AIDA, APC, APOE, BMP4, BMP7, CASP3, CAV1, CAV3, CBLC, CD300A, CDK5RAP1, CDK5RAP3, CDKN1A, CDKN1B, CDKN1C, CDKN2A, CDKN2B, CDKN2C, CDKN2D, CEBPA, CHORDC1, CIB1, DAB2IP,
DNAJA1, DUSP1, DUSP10, DUSP14, DUSP16, DUSP18, DUSP19, DUSP2, DUSP21, DUSP22, DUSP3, DUSP4, DUSP5, DUSP6, DUSP7, DUSP8, DUSP9, FBXO7, GBA1, GPS1, GPS2, GSK3B, GSTP1, HEXIM1, HEXIM2,
HHEX, HIPK3, HMGCR, HSPB1, HYAL2, IL1B, INCA1, INPP5K, IRAK3, KAT2B, LATS1, LATS2, LAX1, LRP5, LRP6, LYN, MACROH2A1, MAPK8IP1, MBIP, MEN1, MYOCD, NF1, NR2F2, NUP62, PAQR3,
PDCD4, PKIA, PKIB, PKIG, PLK1, PPP2CA, PPP2R1A, PRKAG2, PRKAR1A, PRKAR1B, PRKAR2A, PRKAR2B, PRKCA, PRKCD, PTEN, PTPN1, PTPN6, PTPRJ, PYCARD, RGS14, RGS2, RGS3, RGS4, SERPINB3, SFN,
SFRP1, SFRP2, SFRP5, SIRT1, SMPD1, SORL1, SPRED1, SPRED2, SPRED3, SPRY1, SPRY2, SPRY4, STK38, TFAP4, TNFAIP3, TP73, TSC2, UCHL1, WEE2, YWHAG, ZNF675
